primary ciliary dyskinesia 49
Homo sapiens, Alliance of Genome Resources disease annotations

A primary ciliary dyskinesia characterized by onset of recurrent respiratory infections, chronic cough, and bronchiectasis in early childhood due to defective ciliary clearance and male infertility due to defective flagellar morphology and function that has material basis in compound heterozygous mutation in the CFAP74 gene on chromosome 1p36. Situs abnormalities have not been reported.

Identifier: DOID:0070762
Synonyms: CFAP74-related condition; CILD49; primary ciliary dyskinesia-49 without situs inversus
Parent terms: is a autosomal recessive disease; is a primary ciliary dyskinesia
Evidence codes: IAGP association of genotype and phenotype

Associated genes (1):
- CFAP74 (cilia and flagella associated protein 74): implicated, IAGP
